Compound: IMIQUIMOD
Species: Homo sapiens
Database: Probes & Drugs

Targets (12):
- ADORA2A (adenosine A2a receptor): biochemical pActivity 4.71; cellular pActivity 5.4
- ADRA1A (adrenoceptor alpha 1A): biochemical pActivity 5.25
- ADRA1D (adrenoceptor alpha 1D): cellular pActivity 5.74
- HRH2 (histamine receptor H2): cellular pActivity 5.82
- HTR2A (5-hydroxytryptamine receptor 2A): biochemical pActivity 5.25
- HTR2B (5-hydroxytryptamine receptor 2B): cellular pActivity 4.79
- KCNH2 (potassium voltage-gated channel subfamily H member 2): biochemical pActivity 4.55
- LMNA (lamin A/C): biochemical pActivity 4.9
- NUDT1 (nudix hydrolase 1): biochemical pActivity 6.19
- PDE4D (phosphodiesterase 4D): biochemical pActivity 5.39
- TLR7 (toll like receptor 7): agonist; biochemical pActivity 4.94; cellular pActivity 5.08; drug target
- TLR8 (toll like receptor 8): agonist
